# Tbp (TATA binding protein) (part 1 of 2)

Organism: Drosophila melanogaster
Source: GTRD 18.06
Method: at least one ChIP-seq meta-cluster of the factor in the promoter, -1000 to +100 bp from the transcription start site

Bound genes (4187):
14-3-3epsilon, 14-3-3zeta, 5-HT2A, a, a6, Aatf, aay, ab, Abcd3, abd-A, Abd-B, Abl, Abp1, abs, ac, Ac13E, Acbp1, ACC, Acf, Ack, Acn, Act42A, Act57B, Act5C, Act87E,
Actn, ACXD, Ada, Ada2a, Ada2b, AdamTS-B, Adck5, ADD1, Adf1, AdipoR, Adk2, Adsl, Adss, Ae2, ago, AGO1, AGO2, Agpat1, agt, Ahcy, AIMP1, Ak2, Akap200, akirin, Akt,
AlaRS, alc, Alg1, Alg2, Alh, ALiX, Alk, AlkB, Alms1a, Alp1, Alp4, alph, alpha-Cat, alpha-Man-Ia, alpha-Man-Ib, alpha-Man-IIb, alpha-Spec, alphaTub84B, alphaTub84D, alt, Ama, amd, amos, Amph, amrt,
Amt, Amun, Ance, Ance-5, anchor, Ank, Ankle2, Ankrd49, anne, Antp, AnxB11, AnxB9, aop, aos, ap, AP-2alpha, AP-2sigma, Apc, Apc2, aph-1, aPKC, apolpp, app, Aprt, apt,
Arc1, Arf1, ArfGAP3, Arfip, Arfrp1, Arglu1, Argp, ari-1, Arl2, Arl6IP1, arm, armi, Arms, Arp10, Arp8, Arpc1, Arpc2, Arpc4, arr, Ars2, Art7, aru, arx, Asap, Asciz,
asf1, ash1, ash2, Ask1, asp, Asph, ASPP, AspRS, asrij, asRNA:bsAS, asRNA:CR11538, asRNA:CR42547, asRNA:CR42871, asRNA:CR43425, asRNA:CR43460, asRNA:CR43467, asRNA:CR43470, asRNA:CR43481, asRNA:CR43629, asRNA:CR43723, asRNA:CR43809, asRNA:CR43833, asRNA:CR43889, asRNA:CR43957, asRNA:CR44019,
asRNA:CR44030, asRNA:CR44031, asRNA:CR44169, asRNA:CR44368, asRNA:CR44375, asRNA:CR44653, asRNA:CR44690, asRNA:CR44962, asRNA:CR44989, asRNA:CR44996, asRNA:CR45009, asRNA:CR45135, asRNA:CR45143, asRNA:CR45185, asRNA:CR45257, asRNA:CR45270, asRNA:CR45305, asRNA:CR45479, asRNA:CR45623, asRNA:CR45891, asRNA:CR45909, asRNA:CR45969, asRNA:CR46055, asRNA:CR46070, asRNA:CR46104,
asRNA:CR46263, ast, AstA-R1, AstC-R1, Asx, Atet, Atg1, Atg13, Atg18a, Atg18b, Atg2, Atg3, Atg5, Atg8a, atl, atms, ato, atos, ATP6AP2, ATP7, ATPsynbeta, ATPsynC, ATPsynD, ATPsynF, ATPsynG,
ATPsynO, Atx-1, Atx2, aus, aux, ave, awd, Awh, Axn, Axud1, B-H1, B4, B52, bab2, babo, babos, Bacc, baf, Baldspot, ball, bap, Bap170, Bap55, Bap60, bard,
barr, baz, bbc, bbg, BBS1, bbx, BCAS2, Bcat, bcd, BCL7-like, bdg, bdwf, be, beag, beat-Ia, beat-IIIc, beat-VI, bel, Bem46, Best1, Bet1, beta'COP, beta-Man, beta-PheRS, beta-Spec,
betaCOP, betaTub56D, bgm, bi, bib, bic, BicD, Bicra, bif, bigmax, Bin1, bin3, Bka, Blimp-1, Blos1, blot, bmm, bnb, BNIP3, bnk, bnl, BobA, bocks, BOD1, Boh2,
boi, bol, bon, bonsai, Boot, BORCS6, borr, bou, bowl, Br140, brat, Brca2, Brd, Brd7-9, Brd8, Bre1, brk, Bro, Brr2, bru3, brv3, BRWD3, bsd, Bsg, BTBD9,
btd, Btk, btn, btsz, btz, Bub1, Bub3, BubR1, Buffy, bug, Bug22, BuGZ, bun, bur, bves, bwa, Bx42, byn, bys, c(2)M, c11.1, c12.1, c12.2, C3G, ca,
Ca-Ma2d, CaBP1, cact, cactin, cad, Cad74A, Cad87A, Cad88C, Cad99C, CadN, Cadps, Caf1-105, Caf1-180, Caf1-55, CAH3, CAH7, CalpA, CalpB, Calr, Cam, cana, Cap-D2, Cap-G, Caper, Capr,
caps, capt, car, cas, CASK, Cat, cathD, caup, caz, Cbl, CBP, Cbp53E, Cbp80, Ccdc114, Ccdc85, CCKLR-17D3, Ccm3, CCT2, CCT4, CCT5, CCT6, CCT8, CD98hc, Cdc14, Cdc27,
Cdc37, Cdc50, Cdc7, Cdep, CdGAPr, cdi, Cdk12, Cdk2, Cdk9, cdm, ced-6, Cen, CenB1A, CenG1A, Cep164, cer, Cerk, cg, CG10005, CG10011, CG10026, CG10035, CG10053, CG10055, CG10077,
CG10214, CG10222, CG10283, CG10286, CG10311, CG10321, CG10336, CG10338, CG10343, CG10347, CG10348, CG10353, CG10375, CG10376, CG10383, CG10405, CG10444, CG10462, CG10466, CG10479, CG10492, CG10516, CG10550, CG10565, CG10576,
CG10581, CG10600, CG10602, CG10646, CG10663, CG10731, CG10737, CG1074, CG10809, CG10859, CG10874, CG10931, CG10939, CG10949, CG11018, CG1103, CG11030, CG11034, CG1105, CG11050, CG11069, CG11076, CG11089, CG11109, CG11122,
CG11125, CG11151, CG1116, CG11180, CG11294, CG11357, CG11362, CG11367, CG11382, CG11396, CG11403, CG11414, CG1142, CG11436, CG11444, CG11456, CG11498, CG11504, CG11523, CG11537, CG11563, CG11583, CG11593, CG11596, CG11597,
CG11658, CG11679, CG11696, CG11699, CG11700, CG11714, CG1172, CG11723, CG11777, CG11788, CG11791, CG11808, CG11825, CG11839, CG11857, CG11885, CG11905, CG11906, CG11920, CG11961, CG11964, CG11970, CG11975, CG11986, CG12010,
CG12025, CG12081, CG12091, CG12093, CG12096, CG12112, CG12128, CG12170, CG12171, CG12177, CG12182, CG12194, CG12213, CG12236, CG12237, CG12299, CG12316, CG12341, CG1236, CG12375, CG12391, CG12420, CG12496, CG12576, CG12581,
CG1265, CG12698, CG12702, CG12708, CG12730, CG12744, CG12848, CG12849, CG12851, CG12863, CG12929, CG12935, CG12974, CG12986, CG12991, CG13000, CG13001, CG13003, CG13029, CG13033, CG13055, CG1307, CG13086, CG13096, CG13101,
CG1316, CG13177, CG13185, CG13192, CG13217, CG13287, CG13295, CG13300, CG13326, CG13334, CG13339, CG13384, CG13392, CG13398, CG13408, CG13427, CG13454, CG13465, CG13484, CG13501, CG13531, CG1354, CG1360, CG13603, CG13609,
CG13625, CG13630, CG13653, CG13690, CG13692, CG1371, CG13711, CG13712, CG13713, CG13716, CG13760, CG13775, CG13784, CG13806, CG13807, CG13850, CG13868, CG13887, CG13893, CG13894, CG13895, CG13901, CG13917, CG13921, CG13955,
CG13970, CG13982, CG14005, CG14014, CG14036, CG14073, CG1416, CG14194, CG14200, CG14207, CG14220, CG14230, CG14232, CG14257, CG14292, CG14312, CG14321, CG1440, CG14408, CG14411, CG14414, CG14427, CG14431, CG14440, CG14441,
CG14450, CG14464, CG14478, CG14502, CG14641, CG14683, CG14710, CG14752, CG14757, CG14762, CG14767, CG14795, CG1486, CG14860, CG14879, CG14915, CG14937, CG14965, CG14968, CG14971, CG14995, CG15019, CG15025, CG1504, CG15120,
CG1513, CG15160, CG15208, CG15236, CG1532, CG15347, CG15382, CG15390, CG1542, CG15439, CG15465, CG15480, CG15482, CG15514, CG15525, CG15528, CG15533, CG15561, CG15601, CG15628, CG15646, CG15696, CG1571, CG15715, CG15717,
CG15743, CG15747, CG1575, CG15771, CG1582, CG15876, CG15891, CG15892, CG15922, CG1620, CG1637, CG1662, CG1671, CG16758, CG1677, CG16813, CG16815, CG16888, CG16903, CG16959, CG16972, CG16986, CG17002, CG1703, CG17065,
CG17078, CG17110, CG17124, CG17127, CG17163, CG17168, CG17219, CG17233, CG17249, CG17271, CG17327, CG17328, CG17385, CG17486, CG17490, CG17544, CG17574, CG17597, CG17625, CG17646, CG17660, CG17672, CG17681, CG17683, CG17721,
CG17724, CG17746, CG17754, CG17776, CG17778, CG17786, CG17834, CG17841, CG1785, CG17883, CG1789, CG17977, CG18011, CG1806, CG18081, CG1812, CG18132, CG18190, CG18213, CG1824, CG18269, CG18273, CG18659, CG18766, CG18809,
CG1902, CG1910, CG1943, CG1965, CG1998, CG2004, CG2017, CG2059, CG2065, CG2100, CG2116, CG2145, CG2157, CG2162, CG2182, CG2186, CG2201, CG2211, CG2218, CG2247, CG2310, CG2519, CG2617, CG2663, CG2691,
CG2712, CG2765, CG2790, CG2852, CG2865, CG2875, CG2887, CG2909, CG2921, CG2924, CG2931, CG2972, CG2991, CG2993, CG30015, CG30020, CG30089, CG30091, CG30105, CG30120, CG30122, CG30156, CG30183, CG30289, CG30338,
CG30349, CG3036, CG3038, CG30389, CG30394, CG30427, CG30496, CG3061, CG3071, CG3085, CG31038, CG3104, CG31041, CG31064, CG31109, CG31121, CG31125, CG31141, CG31211, CG31223, CG31224, CG31301, CG31342, CG31344, CG31365,
CG31381, CG31457, CG31510, CG31516, CG31522, CG31523, CG31548, CG31550, CG3156, CG31626, CG3163, CG31635, CG31637, CG31650, CG31710, CG31776, CG31798, CG31800, CG31848, CG31871, CG31886, CG31915, CG3198, CG31998, CG32022,
CG32066, CG32100, CG32147, CG3216, CG32176, CG3224, CG32243, CG3226, CG32263, CG32264, CG32276, CG32280, CG32313, CG32318, CG32365, CG32369, CG32409, CG32428, CG32447, CG32452, CG32486, CG32533, CG32576, CG32638, CG32679,
CG32700, CG32767, CG3277, CG32856, CG32982, CG3309, CG33095, CG33096, CG33099, CG33107, CG33111, CG33116, CG33144, CG33155, CG33169, CG33170, CG33203, CG33217, CG33228, CG33229, CG33298, CG33303, CG3337, CG33453, CG33474,
CG33635, CG33672, CG33725, CG3386, CG33932, CG33941, CG33995, CG34001, CG34015, CG34133, CG34136, CG34150, CG34155, CG34164, CG34179, CG34203, CG34214, CG34224, CG34231, CG34266, CG34288, CG3430, CG34308, CG34347, CG34353,
CG3436, CG34376, CG34396, CG34398, CG34417, CG3500, CG3502, CG3527, CG3548, CG3558, CG3609, CG3625, CG3630, CG3634, CG3638, CG3651, CG3655, CG3662, CG3679, CG3698, CG3702, CG3704, CG3726, CG3735, CG3744,
CG3760, CG3776, CG3777, CG3815, CG3817, CG3847, CG3862, CG3894, CG3902, CG3909, CG3918, CG3919, CG3961, CG4004, CG40045, CG40228, CG4042, CG4080, CG4098, CG41099, CG41128, CG4119, CG4168, CG4194, CG4210,
CG42232, CG42238, CG42240, CG42258, CG42307, CG42336, CG42340, CG42342, CG42353, CG42379, CG42380, CG42381, CG42404, CG42488, CG42496, CG42497, CG42507, CG42516, CG42518, CG42524, CG42535, CG42536, CG42542, CG42553, CG42613,
CG42637, CG42662, CG42663, CG42671, CG42676, CG42681, CG42699, CG42724, CG42747, CG42762, CG4278, CG42788, CG42806, CG42819, CG4294, CG43051, CG43072, CG43085, CG43102, CG43116, CG4313, CG43163, CG43184, CG43273, CG43293,
CG4338, CG43394, CG4360, CG4364, CG43658, CG43659, CG43693, CG43725, CG43736, CG43739, CG43740, CG43759, CG43867, CG43954, CG44000, CG44001, CG44085, CG44088, CG44153, CG44194, CG44286, CG4440, CG4452, CG4455, CG4456,
CG44774, CG44838, CG4502, CG45086, CG45087, CG45088, CG45092, CG45218, CG45263, CG4598, CG4612, CG4615, CG4619, CG46244, CG46307, CG46309, CG46311, CG46312, CG46315, CG46339, CG4653, CG4676, CG4678, CG4702, CG4751,
CG4768, CG4806, CG4820, CG4829, CG4927, CG4949, CG4968, CG5002, CG5003, CG5004, CG5033, CG5056, CG5087, CG5098, CG5116, CG5149, CG5180, CG5191, CG5196, CG5199, CG5235, CG5273, CG5276, CG5292, CG5346,
CG5355, CG5390, CG5439, CG5445, CG5446, CG5500, CG5504, CG5510, CG5543, CG5569, CG5674, CG5676, CG5708, CG5715, CG5721, CG5746, CG5757, CG5776, CG5787, CG5793, CG5808, CG5815, CG5823, CG5828, CG5885,
CG5888, CG5902, CG5916, CG5934, CG5946, CG5953, CG6006, CG6026, CG6051, CG6055, CG6073, CG6094, CG6153, CG6191, CG6330, CG6333, CG6345, CG6398, CG6424, CG6454, CG6465, CG6511, CG6550, CG6583, CG6610,
CG6621, CG6650, CG6654, CG6656, CG6685, CG6693, CG6695, CG6700, CG6701, CG6707, CG6724, CG6726, CG6766, CG6769, CG6770, CG6785, CG6788, CG6833, CG6843, CG6847, CG6885, CG6891, CG6928, CG6937, CG6951,
CG6961, CG6966, CG6983, CG7029, CG7044, CG7065, CG7071, CG7083, CG7102, CG7110, CG7120, CG7130, CG7139, CG7148, CG7156, CG7166, CG7191, CG7215, CG7222, CG7227, CG7239, CG7271, CG7294, CG7326, CG7332,
CG7369, CG7376, CG7379, CG7420, CG7430, CG7483, CG7484, CG7518, CG7544, CG7564, CG7600, CG7611, CG7655, CG7656, CG7692, CG7744, CG7745, CG7772, CG7841, CG7879, CG7881, CG7884, CG7914, CG7943, CG7963,
CG7966, CG7974, CG7985, CG8003, CG8004, CG8010, CG8031, CG8034, CG8036, CG8064, CG8066, CG8086, CG8089, CG8093, CG8128, CG8132, CG8173, CG8176, CG8192, CG8206, CG8230, CG8243, CG8281, CG8312, CG8321,
CG8353, CG8366, CG8379, CG8414, CG8441, CG8468, CG8483, CG8490, CG8492, CG8526, CG8531, CG8617, CG8642, CG8654, CG8668, CG8671, CG8675, CG8677, CG8745, CG8765, CG8788, CG8833, CG8841, CG8908, CG8929,
CG8939, CG8944, CG8960, CG9018, CG9107, CG9114, CG9135, CG9154, CG9171, CG9175, CG9231, CG9281, CG9300, CG9302, CG9304, CG9328, CG9330, CG9344, CG9393, CG9406, CG9467, CG9514, CG9518, CG9577, CG9588,
CG9609, CG9626, CG9630, CG9643, CG9663, CG9673, CG9674, CG9705, CG9727, CG9752, CG9776, CG9784, CG9795, CG9799, CG9801, CG9815, CG9849, CG9875, CG9915, CG9921, CG9945, CG9948, chb, Chchd2, Chchd3,
Chd1, CheA56a, CheB42c, CheB93b, cher, Chi, chic, chico, chif, chinmo, chk, chn, Chpf, Chrac-14, Chrac-16, chrb, Chro, Chsy, ci, CIAPIN1, cib, cic, cindr, Cip4, Cipc,
Cirl, Cisd2, Ciz1, Cka, CkIalpha, CkIIbeta, ckn, Cks30A, Cks85A, Clamp, Clbn, Clc, ClC-c, Clic, CLIP-190, Cln7, Clp, clu, cmet, Cmpk, Cnb, CNBP, cnc, cnn, cno,
Cnot4, Cnx99A, Coa7, Cog3, colt, comm, comm2, Con, conv, Coop, Coprox, Coq4, Coq9, cora, CoRest, Corin, corn, coro, Corp, Cortactin, corto, cos, COX5A, COX5B, COX6B,
COX7A, COX7C, COX8, Cp110, Cp190, cpa, cpb, Cpes, cpo, Cpr, Cpsf160, Cpsf6, CR33222, CR41423, CR43142, CR43158, CR44383, CR45716, CR46182, crb, crc, CrebA, CrebB, crim, Crk,
crm, croc, crok, crp, Crtc, Cse1, Csk, CSN3, CSN5, CSN6, Csp, CstF50, CstF64, csul, ct, CtBP, Cth, CtIP, ctp, Ctr1A, Ctr9, ctrip, CtsB, CtsF, CtsL1,
cue, cuff, Cul4, Cul5, cv-2, cv-c, CycA, CycB, CycB3, CycC, CycE, CycG, CycH, CycT, Cyfip, Cyp1, Cyp28a5, Cyp310a1, cyp33, Cyp40, Cyp6a22, cype, Cypl, cyr, Cys,
cyst, Cyt-b5, D, D1, D12, D19B, da, DAAM, Dab, dac, dachs, Dad, dally, dan, danr, dap, Dap160, Dark, daw, Daxx, dbe, dbo, dbr, Dbx, Dcp-1,
DCP1, DCP2, Dcps, DCTN1-p150, Dd, DEF8, Dek, Delta, Den1, Df31, Dfd, Dg, Dgk, Dgkepsilon, dgo, Dgp-1, dgt1, Dh44, Dhc36C, Dhc64C, Dhdds, Dhpr, Dhps, Dhx15, dia,
Diap1, Diap2, dib, Dic1, didum, Diedel, dikar, Dip-C, DIP-epsilon, DIP1, Dis3, disco, disco-r, Dlc90F, dlg1, Dll, dlp, dlt, dmGlut, dmpd, dmrt99B, dmt, Dmtn, DnaJ-1, DnaJ-H,
DNAlig1, dnc, dnk, dnr1, dnt, Doa, dob, Doc1, Doc3, dock, dod, Dok, dom, dome, DopEcR, Dora, dos, Dp, Dp1, dpa, DPCoAC, Dph1, Dph2, Dph4, Dph5,
Dpit47, dpn, dpp, dpr1, dpr16, dpr17, dpr19, dpr20, dpy, Dr, Drak, Drat, dre4, Dredd, Dref, Drep1, Drice, drk, drl, drm, drn, Droj2, Dronc, drongo, drpr,
Drsl6, ds, Dscam1, dsd, dsh, Dsp1, Dtg, dtn, dunk, Duox, dup, dve, dwg, dx, Dyrk2, Dyrk3, Dys, E(bx), E(Pc), e(r), E(spl)m2-BFM, E(spl)m3-HLH, E(spl)m4-BFM, E(spl)m5-HLH, E(spl)m7-HLH,
E(spl)m8-HLH, E(spl)malpha-BFM, E(spl)mbeta-HLH, E(spl)mdelta-HLH, E(spl)mgamma-HLH, E(var)3-9, e(y)3, E2f1, E2f2, Eaf, eas, east, Eb1, ebd1, ebi, ec, ecd, eco, EcR, Ect3, ed, Edc3, edl, eEF1alpha1, eEF1beta,
eEF1delta, eEF1gamma, eEF2, eEF5, Efa6, eff, Egfr, egh, egr, Ehbp1, eIF1, eIF1A, eIF2A, eIF2alpha, eIF2Bepsilon, eIF2beta, eIF3a, eIF3b, eIF3d1, eIF3e, eIF3f1, eIF3h, eIF3j, eIF3l, eIF4A,
eIF4E1, eIF4E7, eIF4G1, eIF4G2, eIF4H1, eIF5, eIF5B, eIF6, Eip63E, Eip75B, elav, Elba1, Elba2, Elba3, elg1, elm, EloA, EloB, EloC, Elp1, Elp2, Elp3, Elp6, emb, emc,
EMC10, EMC2B, EMC5, EMC6, ems, en, ena, EndoA, EndoGI, endos, enok, ens, Ent2, eRF1, eRF3, ergic53, erm, Ero1L, ERp60, ERR, Es2, esc, esn, Esp, Etl1,
Ets97D, eve, ex, exd, exex, ey, eya, eys, f, Faa, fabp, Faf2, FAM21, fand, Fas1, Fas2, Fas3, FASN1, Fatp3, fax, FBgn0001981, FBgn0003328, FBgn0003888, FBgn0004364, FBgn0014002,
FBgn0015393, FBgn0021818, FBgn0026370, FBgn0027885, FBgn0028519, FBgn0028974, FBgn0029082, FBgn0029899, FBgn0030294, FBgn0031842, FBgn0033356, FBgn0033359, FBgn0035416, FBgn0035707, FBgn0036660, FBgn0036998, FBgn0037010, FBgn0037636, FBgn0037645, FBgn0037744, FBgn0038341, FBgn0038421, FBgn0039177, FBgn0051713, FBgn0053199,
FBgn0082953, FBgn0086082, FBgn0259700, FBgn0259704, FBgn0259705, FBgn0259979, FBgn0260441, FBgn0261014, FBgn0261353, FBgn0261381, FBgn0262511, FBgn0263039, FBgn0263740, FBgn0263755, FBgn0264751, FBgn0264816, FBgn0265180, FBgn0265191, FBgn0265434, FBgn0266452, FBgn0267727, FBgn0284250, FBgn0285962, Fbxl7, FBXO11,
fd102C, fd19B, fd96Cb, Fem-1, Fen1, fend, feo, FER, Fer1, Fer1HCH, Fer2LCH, Fib, fidipidine, Fife, Fili, Fim, Fip1, Fit1, fj, Fkbp12, Fkbp14, Fkbp39, Fkbp59, fkh, fl(2)d,
Flacc, flfl, fliI, flr, flw, fmt, fne, Fnta, fog, foi, fok, for, FoxK, Fpps, fra, frc, frj, Frl, Fs, fs(1)h, fs(1)N, fs(2)ltoPP43, fsd, Fsn, ft,
ftz, Fuca, FucT6, Fur1, fus, fw, fwd, fy, fz, fz2, fz3, fz4, fzr, G9a, Gadd45, Gale, Galphai, Galphaq, Galphas, Gapvd1, Gar1, garz, gb, gbb, Gbeta13F,
Gbeta76C, Gbs-70E, GC1, gcl, Gclc, Gclm, gcm, Gcna, GCS2alpha, Gdh, Gdi, gdl, gdl-ORF39, GEFmeso, gek, geko, geminin, Ggamma1, gish, Git, GLaz, GlcAT-P, GlcAT-S, GlcT, glec,
Gli, GlnRS, glo, Glut4EF, GlyRS, Gmap, GMF, Gmppa, Gnptab, gny, goe, gogo, Gp150, Gp93, Gpat4, Gpdh1, gpp, Gprk2, Gr59a, Gr5a, Grasp65, grh, grim, Grip, Grip71,
Grip84, grn, grnd, gro, grp, Grp170, grsm, gsb, Gsc, GstD1, GstD11, GstE3, GstO1, GstO2, GstS1, GstT4, gt, gudu, Gug, gukh, gw, Gyc32E, Gyc76C, Gyf, gzl,
H, H15, Hacl, Hakai, halo, hang, Hap40, Haspin, hay, hb, hbn, HBS1, Hcf, HDAC1, HDAC4, HDAC6, heca, heix, Hel25E, Hel89B, Helz, Hem, hep, heph, HERC2,
Herp, Hers, hfp, HGTX, hh, hid, hig, Hil, Him, HINT1, HipHop, Hipk, HIPP1, His-Psi:CR31614, His-Psi:CR33805, His1:CG33804, His1:CG33807, His2A:CG33865, His2Av, His3.3A, His3.3B, His3:CG31613, His3:CG33866, His4:CG31611, His4:CG33907,
His4r, hkb, HLH54F, Hmbs, Hmgcr, HmgD, Hmgs, HmgZ, Hmt-1, Hmt4-20, Hmu, hng1, HnRNP-K, Ho, homer, hop, how, Hph, hpo, hppy, HPS4, Hr39, Hr96, Hrb27C, Hrb87F,
Hrb98DE, Hrd3, hrg, hry, Hs2st, Hs3st-A, Hs6st, Hsc70-3, Hsc70-4, Hsc70-5, Hsf, Hsp110, Hsp22, Hsp23, Hsp26, Hsp27, Hsp60A, Hsp67Bc, Hsp68, Hsp70Aa, Hsp70Ab, Hsp70Ba, Hsp83, HSPC300, hth,
htk, HtrA2, hts, Hus1-like, HUWE1, hyd, Hydr1, Hydr2, Hyls1, hyx, hzg, I-2, Ice1, ics, Idh3a, Idi, if, ifc, IFT52, IFT57, ihog, IleRS, Ilk, imd, Imp,
Impbeta11, ImpE1, ImpE2, ImpL2, inc, Incenp, ind, Indy, Ing3, Inos, INPP5E, InR, insb, insc, insv, IntS1, IntS2, IntS6, inv, Invadolysin, Inx2, Inx3, Ip259, IP3K1, Ip6k,
IPIP, iPLA2-VIA, Ipo9, Ir48c, Ir60b, Ire1, IscU, Isha, Iswi, ITP, Itpr, jagn, janA, janB, jar, Jarid2, Jasper, jb, jbug, Jhbp6, JhI-21, jigr1, jing, JMJD6, Jra
